# MAPK3

Organism: Homo sapiens
Source: Harmonizome dataset PhosphoSitePlus Substrates of Kinases
Set type: kinase
Association: substrate-kinase associations from low-throughput or high-throughput phosphoproteomics data
Measurement: association by data aggregation

mitogen-activated protein kinase 3. The protein encoded by this gene is a member of the MAP kinase family. MAP kinases, also known as extracellular signal-regulated kinases (ERKs), act in a signaling cascade that regulates various cellular processes such as proliferation, differentiation, and cell cycle progression in response to a variety of extracellular signals. This kinase is activated by upstream kinases, resulting in its translocation to the nucleus where it phosphorylates nuclear targets. Alternatively spliced transcript variants encoding different protein isoforms have been described. [provided by RefSeq, Jul 2008] (NCBI Entrez Gene Database, 5595)

Genes (183):
ABI1, NOS2, WASF2, TOB1, HSPB8, GAB2, BRAF, MCL1, PPARG, MAGEA11, NUP50, SP1, TWIST1, BLVRA, CANX, BCL2, RPS6KA1, MITF, RANBP3, CIITA, STAT1, IRS1, LYL1, NCF1, BCL6,
CAD, AKT1, RUNX1, STIM1, SYN3, EWSR1, RPS3, JAK2, THRB, CAPN2, FOSL2, SULT4A1, GATA1, SPHK1, CIC, E2F4, WWC1, PGR, LIFR, FGFR1, DUSP6, DNM1L, ETV6, ATF2, FOXO3,
MKNK1, SREBF1, ZC3HC1, CREM, EIF4EBP1, STMN1, KARS1, MAPKAPK2, BTG2, NR3C1, CDKN1B, PDE4D, CDK2, SLC6A4, STAT5A, ETS1, RAC1, GTF2I, RAB5A, CEBPB, ELK1, MAPK3, BAZ1B, HDAC6, MYB,
MAPT, KRT8, NFATC1, AEBP1, MTMR2, GATA4, PIP5K1C, RCAN1, CTTN, LCK, PALLD, ITGB4, TTK, EGFR, PPP1R1A, NCOA2, EXOC7, RAF1, NFATC4, CASP9, POU5F1, ARHGEF2, RXRA, MRTFA, MCTS1,
GSK3B, HSF1, CREBBP, TH, ARRB1, RARG, GORASP2, MZF1, MCRIP1, JUN, CEBPA, STAR, MAP2K1, SPHK2, SREBF2, CBX7, RUNX2, PTPRR, KCND2, TAL2, CDCA5, KLF4, PLA2G4A, RPTOR, PTTG1,
FBXW7, MAPK7, TSC2, IRF3, PRKCA, SH2B1, NR5A1, ADAM17, ESR1, H3-3B, NOXA1, PXN, SP3, MED1, SMAD2, RRN3, PTK2, JUNB, HNRNPK, NCOA1, CASP8, ESR2, LRP6, ETS2, GATA6,
PTPN12, KLC1, KSR1, RPS6KA3, BCL2L11, RPS6KA5, TAL1, PLCB1, PAPOLA, TOP2A, BIK, TP53, RPS6KB1, NUP214, AR, XBP1, MYLK, EPS8, EIF4G1, NUP153, MAZ, LAT, MED14, ASB2, MBP,
PML, NDEL1, MYOCD, DUSP5, ARHGAP31, SHC1, CALD1, NR0B2

Link: http://www.ncbi.nlm.nih.gov/gene/5595
